Relations of Homo sapiens TBC1D2B in MSigDB transcription factor motif sets, through Pathway Commons

TBC1D2B has its expression controlled by REPIN1.